Gene set: Osteoblastoma
Species: Homo sapiens
Database: Enrichr library DisGeNET
Set type: genes associated with a disease
Resource: https://www.disgenet.org

Genes (15):
- APRT (adenine phosphoribosyltransferase)
- CHI3L1 (chitinase 3 like 1)
- CKAP4 (cytoskeleton associated protein 4)
- CTNNB1 (catenin beta 1)
- IL6 (interleukin 6)
- MFAP1 (microfibril associated protein 1)
- MIR135B (microRNA 135b)
- PPM1E (protein phosphatase, Mg2+/Mn2+ dependent 1E)
- RPE65 (retinoid isomerohydrolase RPE65)
- RUNX2 (RUNX family transcription factor 2)
- SMAD1 (SMAD family member 1)
- SMAD2 (SMAD family member 2)
- SOX9 (SRY-box transcription factor 9)
- TP63 (tumor protein p63)
- UVRAG (UV radiation resistance associated)
